# atrioventricular node hypoplasia

Organism: Mus musculus
Source: Mouse Genome Informatics, Mammalian Phenotype annotations of single-gene genotypes

decrease in the number of normal cells in normal arrangement in the atrioventricular node, typically resulting in decreased size

Genes whose perturbation gives this phenotype (1):
- Nkx2-5 (NK2 homeobox 5): Nkx2-5<tm2.1Mwc>/Nkx2-5<+> PMID:28352650

Identifier: MP:0010533
Synonyms: hypoplastic atrioventricular node
Parent terms: is a decreased atrioventricular node size
